Organism: Gallus gallus
Source: Gene Ontology annotations
Aspect: biological process
Evidence codes: IEA electronic annotation

Genes annotated directly (1):
- PLK1 (polo like kinase 1): involved in, IEA

GO term: mitotic cleavage furrow formation
Any cleavage furrow formation that is involved in mitotic cell cycle.
Identifier: GO:1903673
Parent terms: is a cleavage furrow formation; is a mitotic cytokinetic process
